integrin binding (GO:0005178)
Mus musculus, miEAA, GO Annotations indirect mature

microRNAs (225):
mmu-let-7a-5p, mmu-let-7b-5p, mmu-let-7c-5p, mmu-let-7d-5p, mmu-let-7e-5p, mmu-let-7f-5p, mmu-let-7g-5p, mmu-let-7i-5p, mmu-miR-100-5p, mmu-miR-103-3p, mmu-miR-106a-5p, mmu-miR-106b-5p, mmu-miR-107-3p, mmu-miR-10a-5p, mmu-miR-10b-5p, mmu-miR-1187, mmu-miR-1190, mmu-miR-1192, mmu-miR-1195, mmu-miR-1198-5p, mmu-miR-1199-5p, mmu-miR-122-5p, mmu-miR-124-3p, mmu-miR-125b-2-3p, mmu-miR-125b-5p,
mmu-miR-126a-3p, mmu-miR-129-5p, mmu-miR-1298-5p, mmu-miR-1306-5p, mmu-miR-130a-3p, mmu-miR-130b-3p, mmu-miR-133a-3p, mmu-miR-135a-5p, mmu-miR-136-5p, mmu-miR-138-5p, mmu-miR-139-5p, mmu-miR-140-3p, mmu-miR-140-5p, mmu-miR-141-3p, mmu-miR-142a-3p, mmu-miR-143-3p, mmu-miR-148a-3p, mmu-miR-148b-3p, mmu-miR-149-5p, mmu-miR-152-3p, mmu-miR-155-5p, mmu-miR-15a-5p, mmu-miR-15b-5p, mmu-miR-16-5p, mmu-miR-17-5p,
mmu-miR-181a-5p, mmu-miR-181b-5p, mmu-miR-181c-5p, mmu-miR-181d-5p, mmu-miR-185-5p, mmu-miR-1892, mmu-miR-1894-5p, mmu-miR-18a-5p, mmu-miR-1902, mmu-miR-1903, mmu-miR-1906, mmu-miR-1907, mmu-miR-190a-5p, mmu-miR-1927, mmu-miR-1930-5p, mmu-miR-1931, mmu-miR-1943-5p, mmu-miR-1954, mmu-miR-195a-5p, mmu-miR-1960, mmu-miR-1961, mmu-miR-1968-5p, mmu-miR-1971, mmu-miR-1981-5p, mmu-miR-199a-3p,
mmu-miR-199a-5p, mmu-miR-199b-3p, mmu-miR-19a-3p, mmu-miR-19b-3p, mmu-miR-1a-3p, mmu-miR-200a-3p, mmu-miR-200b-3p, mmu-miR-202-3p, mmu-miR-203-3p, mmu-miR-205-5p, mmu-miR-206-3p, mmu-miR-207, mmu-miR-20a-5p, mmu-miR-20b-5p, mmu-miR-210-3p, mmu-miR-212-3p, mmu-miR-212-5p, mmu-miR-214-3p, mmu-miR-216a-5p, mmu-miR-216b-5p, mmu-miR-223-3p, mmu-miR-224-5p, mmu-miR-24-3p, mmu-miR-26a-1-3p, mmu-miR-26a-5p,
mmu-miR-27a-3p, mmu-miR-27b-3p, mmu-miR-290a-5p, mmu-miR-291b-3p, mmu-miR-292a-5p, mmu-miR-297a-5p, mmu-miR-297b-3p, mmu-miR-298-5p, mmu-miR-29a-3p, mmu-miR-29b-1-5p, mmu-miR-29b-3p, mmu-miR-301a-3p, mmu-miR-301b-3p, mmu-miR-3065-5p, mmu-miR-3072-3p, mmu-miR-3082-5p, mmu-miR-3086-3p, mmu-miR-3088-3p, mmu-miR-3089-5p, mmu-miR-3090-5p, mmu-miR-30a-5p, mmu-miR-30c-5p, mmu-miR-30e-5p, mmu-miR-31-5p, mmu-miR-3102-3p,
mmu-miR-3103-3p, mmu-miR-3108-5p, mmu-miR-320-3p, mmu-miR-322-5p, mmu-miR-324-3p, mmu-miR-329-3p, mmu-miR-337-3p, mmu-miR-338-5p, mmu-miR-339-5p, mmu-miR-340-5p, mmu-miR-342-3p, mmu-miR-343, mmu-miR-344-3p, mmu-miR-344d-3p, mmu-miR-344e-3p, mmu-miR-346-3p, mmu-miR-3471, mmu-miR-3473a, mmu-miR-3473c, mmu-miR-34b-5p, mmu-miR-362-3p, mmu-miR-362-5p, mmu-miR-363-5p, mmu-miR-377-3p, mmu-miR-409-5p,
mmu-miR-410-3p, mmu-miR-421-3p, mmu-miR-425-5p, mmu-miR-433-3p, mmu-miR-448-3p, mmu-miR-450b-5p, mmu-miR-455-5p, mmu-miR-466a-3p, mmu-miR-466a-5p, mmu-miR-466d-3p, mmu-miR-466d-5p, mmu-miR-466e-3p, mmu-miR-466e-5p, mmu-miR-466f, mmu-miR-466f-3p, mmu-miR-466h-5p, mmu-miR-466i-3p, mmu-miR-466i-5p, mmu-miR-466j, mmu-miR-466k, mmu-miR-466l-3p, mmu-miR-466l-5p, mmu-miR-466m-3p, mmu-miR-466m-5p, mmu-miR-466n-3p,
mmu-miR-466n-5p, mmu-miR-466o-3p, mmu-miR-466p-5p, mmu-miR-466q, mmu-miR-467f, mmu-miR-467g, mmu-miR-471-3p, mmu-miR-488-3p, mmu-miR-494-3p, mmu-miR-495-3p, mmu-miR-497a-5p, mmu-miR-5098, mmu-miR-5101, mmu-miR-511-3p, mmu-miR-5116, mmu-miR-5120, mmu-miR-5135, mmu-miR-539-5p, mmu-miR-541-5p, mmu-miR-574-5p, mmu-miR-615-5p, mmu-miR-665-3p, mmu-miR-666-3p, mmu-miR-669c-3p, mmu-miR-669f-3p,
mmu-miR-669i, mmu-miR-669j, mmu-miR-669m-3p, mmu-miR-669m-5p, mmu-miR-677-5p, mmu-miR-692, mmu-miR-694, mmu-miR-706, mmu-miR-709, mmu-miR-721, mmu-miR-741-3p, mmu-miR-758-3p, mmu-miR-759, mmu-miR-761, mmu-miR-7a-5p, mmu-miR-7b-5p, mmu-miR-802-5p, mmu-miR-804, mmu-miR-882, mmu-miR-883a-5p, mmu-miR-9-5p, mmu-miR-93-5p, mmu-miR-98-5p, mmu-miR-99a-5p, mmu-miR-99b-5p
